GO term: adaptive immune memory response involving T cells and B cells
Species: Bos taurus
Database: Gene Ontology annotations
Description: An immune response mediated by reactivated memory T cells and B cells and directed against a previously encountered antigen, being quicker and quantitatively better compared with the primary response.
Identifier: GO:0090717
Parent terms: is a adaptive immune response based on somatic recombination of immune receptors built from immunoglobulin superfamily domains; is a adaptive immune memory response
Aspect: biological process
Evidence codes: IBA biological aspect of ancestor; IEA electronic annotation

Genes annotated directly (1):
- CD70 (CD70 molecule): involved in, IBA; IEA
